positive regulation of alpha-beta T cell activation
Homo sapiens, Gene Ontology annotations

Any process that activates or increases the frequency, rate or extent of alpha-beta T cell activation.

Identifier: GO:0046635
Synonyms: positive regulation of alpha-beta T lymphocyte activation; positive regulation of alpha-beta T-cell activation; positive regulation of alpha-beta T-lymphocyte activation; up regulation of alpha-beta T cell activation; up-regulation of alpha-beta T cell activation; upregulation of alpha-beta T cell activation
Parent terms: is a regulation of alpha-beta T cell activation; is a positive regulation of T cell activation
Regulates: positively regulates alpha-beta T cell activation
Child terms with annotated genes: positive regulation of alpha-beta T cell differentiation (43); positive regulation of alpha-beta T cell proliferation (18); positive regulation of NK T cell activation (9); positive regulation of CD4-positive, alpha-beta T cell activation (38); positive regulation of CD8-positive, alpha-beta T cell activation (8)
Aspect: biological process
Evidence codes: IEA electronic annotation

Genes annotated directly (1):
- IL23A (interleukin 23 subunit alpha): involved in, IEA

Further genes annotated to more specific terms (56):
ANXA1, AP3B1, BRD2, BRD4, CBFB, CCL19, CCR2, CD55, CD80, CD81, CD86, EBI3, EP300, FOXP3, GLI3, GPR65, HLA-A, HLA-DRA, HLA-DRB1, HLA-DRB3, HLA-E, HSPH1, IHH, IL12A, IL12B,
IL12RB1, IL12RB2, IL18, IL23R, KLHL25, LGALS9, LILRB4, MALT1, MIR21, NCKAP1L, NFKBID, NFKBIZ, NKAP, NLRP3, OPA1, PNP, PRKCQ, PRKCZ, RARA, RASAL3, RHOA, RUNX1, RUNX3, SHH, SOCS1,
SOCS5, TGFBR2, TNFSF4, XCL1, ZBTB16, ZBTB7B
